Organism: Homo sapiens
Source: Harmonizome dataset DisGeNET Gene-Disease Associations
Set type: disease
Association: gene-disease associations curated from genetic association studies
Measurement: genetic association by data aggregation from genome-wide association and other genetic association studies

Genes (17):
- HAMP (hepcidin antimicrobial peptide)
- HIF1A (hypoxia inducible factor 1 subunit alpha)
- APOB (apolipoprotein B)
- VHL (von Hippel-Lindau tumor suppressor)
- ACO1 (aconitase 1)
- VEGFA (vascular endothelial growth factor A)
- EGLN1 (egl-9 family hypoxia inducible factor 1)
- SOCS1 (suppressor of cytokine signaling 1)
- MUL1 (mitochondrial E3 ubiquitin protein ligase 1)
- EDN1 (endothelin 1)
- JAK2 (Janus kinase 2)
- TCHP (trichoplein keratin filament binding)
- SETD2 (SET domain containing 2, histone lysine methyltransferase)
- EPAS1 (endothelial PAS domain protein 1)
- PRKN (parkin RBR E3 ubiquitin protein ligase)
- EPO (erythropoietin)
- CBLL2 (Cbl proto-oncogene like 2)

Gene set: Chuvash Erythrocytosis
Link: https://www.disgenet.org/browser/0/1/0/C4749274
